Organism: Mus musculus
Source: MSigDB 2026.2.Mm, Mammalian Phenotype Ontology

Members (93):
Slc4a5, Cited2, Npnt, Gpc3, Gnas, Vegfa, Dchs1, Pskh1, Slc19a1, Emx2, Gdnf, Plxnb1, Pax2, Grip1, Rspo2, Cdh4, Xdh, Spry1, Kif26b, Wnt4, Bag6, Ctnnbip1, Parva, Gfra1, Fgfr2,
Six1, Fat4, Lama5, Cdk13, Bmp7, Cdkn1c, Zmym2, Fgf10, Fgf7, Gdf11, Fras1, Lamc1, Trps1, Mmp14, Six2, Bcl2, Amer1, Grem1, Pbx1, Wnt9b, Wnt11, Nf1, Bdkrb2, Pex5, Osr1,
Frem1, Cdh6, Mafb, Fryl, Col4a1, Mycn, Rdh10, Eya1, Lifr, Ilk, Foxc1, Sall1, Bmp4, Foxd1, Agtr2, Slit2, Cbs, Fgfrl1, Ret, Bicc1, Lrp4, Lhx1, Notum, Slc7a7, Dlg1,
Axin1, Lgr4, Nmnat2, Wt1, Ptgs2, Dspp, Stk36, Jmjd6, Cilk1, Pou3f3, Tcf21, Hs2st1, Adamts18, Galc, Twsg1, Igf2bp1, Arl3, Itga8

Set: MP_ABNORMAL_KIDNEY_DEVELOPMENT
any anomaly in the differentiation of the paired organs responsible for urine secretion
Exact source: MP:0000527
